GO term: dendrite
Species: Bos taurus
Database: Gene Ontology annotations
Description: A neuron projection that has a short, tapering, morphology. Dendrites receive and integrate signals from other neurons or from sensory stimuli, and conduct nerve impulses towards the axon or the cell body. In most neurons, the impulse is conveyed from dendrites to axon via the cell body, but in some types of unipolar neuron, the impulse does not travel via the cell body.
Identifier: GO:0030425
Parent terms: is a neuron projection; part of dendritic tree
Child terms with annotated genes: dendrite membrane (26); dendrite cytoplasm (9); dendritic spine (79); dendritic shaft (12); dendrite terminus (8); apical dendrite (3); CA3 pyramidal cell dendrite (1); dendritic microtubule (1)
Aspect: cellular component
Evidence codes: IBA biological aspect of ancestor; IEA electronic annotation; ISS sequence or structural similarity

Genes annotated directly (8):
- ATXN10 (ataxin 10): located in, IEA | is active in, IBA
- KCNB2 (potassium voltage-gated channel subfamily B member 2): is active in, IBA | located in, ISS; IEA
- CRIPT (CXXC repeat containing interactor of PDZ3 domain): is active in, IBA | located in, ISS
- PRKCG (protein kinase C gamma): located in, IEA; ISS
- NSG2 (neuronal vesicle trafficking associated 2): is active in, IBA | located in, ISS; IEA
- NCDN (neurochondrin): is active in, IBA | located in, ISS; IEA
- OPRM1 (opioid receptor mu 1): located in, IEA; ISS
- ABITRAM (actin binding transcription modulator): located in, IEA | is active in, IBA

Genes annotated directly: is active in, IBA (47):
- ADORA1 (adenosine A1 receptor)
- ADORA3 (adenosine A3 receptor)
- BRINP1 (BMP/retinoic acid inducible neural specific 1)
- BRINP3 (BMP/retinoic acid inducible neural specific 3)
- CHRM1 (cholinergic receptor muscarinic 1)
- CHRM2 (cholinergic receptor muscarinic 2)
- CHRM5 (cholinergic receptor muscarinic 5)
- COMT (catechol-O-methyltransferase)
- EPHA10 (EPH receptor A10)
- EPHA3 (EPH receptor A3)
- EPHA7 (EPH receptor A7)
- EPHB6 (EPH receptor B6)
- GSK3A (glycogen synthase kinase 3 alpha)
- HAP1 (huntingtin associated protein 1)
- HCN3 (hyperpolarization activated cyclic nucleotide gated potassium channel 3)
- HCN4 (hyperpolarization activated cyclic nucleotide gated potassium channel 4)
- HOMER1 (homer scaffold protein 1)
- HOMER3 (homer scaffold protein 3)
- HRH1 (histamine receptor H1)
- HRH3 (histamine receptor H3)
- HRH4 (histamine receptor H4)
- HTR1B (5-hydroxytryptamine receptor 1B)
- HTR1D (5-hydroxytryptamine receptor 1D)
- HTR1E (5-hydroxytryptamine receptor 1E)
- HTR1F (5-hydroxytryptamine receptor 1F)
- HTR2B (5-hydroxytryptamine receptor 2B)
- HTR5A (5-hydroxytryptamine receptor 5A)
- HTR5B (5-hydroxytryptamine receptor 5B)
- HTR6 (5-hydroxytryptamine receptor 6)
- KCNA2 (potassium voltage-gated channel subfamily A member 2)
- KIF1C (kinesin family member 1C)
- LOC101904477 (ZW10 interactor-like)
- MAP1S (microtubule associated protein 1S)
- MAP6 (microtubule associated protein 6)
- NPFF (neuropeptide FF-amide peptide precursor)
- PHAF1 (phagosome assembly factor 1)
- PPP1R9B (protein phosphatase 1 regulatory subunit 9B)
- PRSS12 (serine protease 12)
- RAB5A (RAB5A, member RAS oncogene family)
- SCGN (secretagogin, EF-hand calcium binding protein)
- SMO (smoothened, frizzled class receptor)
- STRN (striatin)
- STRN3 (striatin 3)
- TAAR8 (trace amine associated receptor 8)
- TRAK2 (trafficking kinesin protein 2)
- VASP (vasodilator stimulated phosphoprotein)
- ZWINT (ZW10 interacting kinetochore protein)

Genes annotated directly: located in, IEA (148):
TMEM185A, KIF2A, GNAS, AGO2, NLGN3, GLRB, KLHL20, HDAC6, GNG13, SLC12A5, TANC1, DSCAM, BACE1, GABRG2, RGS14, CPT1C, KIF21A, SNX14, DLG4, MARK1, NRDC, NSG1, CASC3, GABRA2, N4BP3,
KCNC3, DNER, GRIA4, SORCS2, CLSTN3, LRIT1, CLSTN2, NCS1, MYO1D, NPTN, INPP5F, ERO1A, ZDHHC5, MARK4, NYX, SAMD4A, TMEM108, IL6ST, CDC42, SKOR1, SPG11, TSC22D4, TMEM222, GOPC, SLC4A8,
ADCY4, GAP43, THY1, RAC1, PCDH8, IL1RAPL1, GPER1, ADCY8, DIP2B, KCND2, GRM2, STX3, KIF3B, CHL1, TMPRSS11C, ADAM10, CAMK2N1, ALCAM, LRFN3, TBC1D24, MARK3, NR1D2, CACNA1A, DRD1, GABBR1,
RBM3, SLC32A1, WDR47, CRMP1, MTOR, PPP2R1A, DENND1A, GPHN, GLRA1, SYAP1, SGCE, TRAPPC4, SYNDIG1, ELOVL5, URI1, NLGN1, LYNX1, IGSF9, UBXN2A, PALMD, GNG3, MAP2, MAPK8IP3, CNTNAP4, RHOA,
ROGDI, NEURL1, LRP2, OPHN1, ATP7A, PLK2, KCNH1, GRM1, ASIC1, VSTM5, MAPK8IP1, TPBG, TAOK2, GNAI2, ELAVL4, LAMP5, TRIM3, TUBB3, BSN, KCNB1, FMR1, ARHGAP44, RELN, LOC100300059, FXR1,
FARP1, NGDN, LHFPL4, COBL, SEMA4F, PALM, MPDZ, RGS8, SFPQ, KCND3, AZIN2, KCNK1, NTRK2, GRM7, CYP46A1, SHANK1, DRD2, RAB17, MARK2, RACK1, MLPH, GRIN1, CACNA1C

Genes annotated directly: is active in, IEA (6):
BMPR2 GRM6 SLC1A1 MDGA1 SYN1 GPR179

Genes annotated directly: is active in, IBA | located in, IEA (17):
DBNL, LRRK2, HTR2A, SARM1, HTT, EPHB2, CALB1, ADGRB1, CALB2, ALS2, MAP1A, HCN1, EPHB1, EPHA4, EPHB3, MAP1B, HTR1A

Genes annotated directly: is active in, IEA | located in, IEA (5):
- CAPRIN1 (cell cycle associated protein 1)
- FYN (FYN proto-oncogene, Src family tyrosine kinase)
- GRM5 (glutamate metabotropic receptor 5)
- LRIT3 (leucine rich repeat, Ig-like and transmembrane domains 3)
- NLGN2 (neuroligin 2)

Genes annotated directly: located in, ISS (7):
APOD, CAPN2, CDK5, CDK5R1, CHRNA7, KPNA1, ZFYVE27

Genes annotated directly: located in, ISS; IEA (10):
SLC4A10, DHX36, MAPT, CPNE6, TRIM9, NR1D1, MME, SEPTIN14, ARHGEF15, SLC18A2

Further genes annotated to more specific terms (75):
- ABHD17A (abhydrolase domain containing 17A, depalmitoylase)
- ABHD17B (abhydrolase domain containing 17B, depalmitoylase)
- ABHD17C (abhydrolase domain containing 17C, depalmitoylase)
- ABR (ABR activator of RhoGEF and GTPase)
- AKAP5 (A-kinase anchoring protein 5)
- ANKS1B (ankyrin repeat and sterile alpha motif domain containing 1B)
- ARHGEF2 (Rho/Rac guanine nucleotide exchange factor 2)
- ASIC2 (acid sensing ion channel subunit 2)
- ATP6AP2 (ATPase H+ transporting accessory protein 2)
- BCR (BCR activator of RhoGEF and GTPase)
- BLOC1S6 (biogenesis of lysosomal organelles complex 1 subunit 6)
- CAMK2A (calcium/calmodulin dependent protein kinase II alpha)
- CLCN2 (chloride voltage-gated channel 2)
- CTTNBP2 (cortactin binding protein 2)
- DAGLA (diacylglycerol lipase alpha)
- DGKI (diacylglycerol kinase iota)
- DOCK10 (dedicator of cytokinesis 10)
- DRD5 (dopamine receptor D5)
- DTNBP1 (dystrobrevin binding protein 1)
- F1MHU6
- FRMPD4 (FERM and PDZ domain containing 4)
- GABRA1 (gamma-aminobutyric acid type A receptor subunit alpha1)
- GABRA3 (gamma-aminobutyric acid type A receptor subunit alpha3)
- GABRA4 (gamma-aminobutyric acid type A receptor subunit alpha4)
- GABRA5 (gamma-aminobutyric acid type A receptor subunit alpha5)
- GABRA6 (gamma-aminobutyric acid type A receptor subunit alpha6)
- GABRG1 (gamma-aminobutyric acid type A receptor subunit gamma1)
- GIPC1 (GIPC PDZ domain containing family member 1)
- GPM6A (glycoprotein M6A)
- GRIA1 (glutamate ionotropic receptor AMPA type subunit 1)
- GRIA2 (glutamate ionotropic receptor AMPA type subunit 2)
- GRIA3 (glutamate ionotropic receptor AMPA type subunit 3)
- GRID2 (glutamate ionotropic receptor delta type subunit 2)
- GRIN2A (glutamate ionotropic receptor NMDA type subunit 2A)
- GSK3B (glycogen synthase kinase 3 beta)
- ICAM5 (intercellular adhesion molecule 5)
- IFT20 (intraflagellar transport 20)
- IFT52 (intraflagellar transport 52)
- INPP5J (inositol polyphosphate-5-phosphatase J)
- JPH4 (junctophilin 4)
- KCNA4 (potassium voltage-gated channel subfamily A member 4)
- KCNC1 (potassium voltage-gated channel subfamily C member 1)
- KCND1 (potassium voltage-gated channel subfamily D member 1)
- KIF5A (kinesin family member 5A)
- KIF5C (kinesin family member 5C)
- KIFAP3 (kinesin associated protein 3)
- LRRC7 (leucine rich repeat containing 7)
- LZTS1 (leucine zipper tumor suppressor 1)
- MPP2 (MAGUK p55 scaffold protein 2)
- NGFR (nerve growth factor receptor)
- NOS1 (nitric oxide synthase 1)
- PDLIM4 (PDZ and LIM domain 4)
- PPP1R1B (protein phosphatase 1 regulatory inhibitor subunit 1B)
- PPP3CA (protein phosphatase 3 catalytic subunit alpha)
- PRKAR2B (protein kinase cAMP-dependent type II regulatory subunit beta)
- PSD (pleckstrin and Sec7 domain containing)
- PTCHD1 (patched domain containing 1)
- PTEN (phosphatase and tensin homolog)
- PTPRO (protein tyrosine phosphatase receptor type O)
- RPH3A (rabphilin 3A)
- SEPTIN11 (septin 11)
- SEZ6 (seizure related 6 homolog)
- SHANK3 (SH3 and multiple ankyrin repeat domains 3)
- SHISA8 (shisa family member 8)
- SHISA9 (shisa family member 9)
- SOD1 (superoxide dismutase 1)
- SRGAP2 (SLIT-ROBO Rho GTPase activating protein 2)
- STAU2 (staufen double-stranded RNA binding protein 2)
- SYNGAP1 (synaptic Ras GTPase activating protein 1)
- SYNPO (synaptopodin)
- TENM2 (teneurin transmembrane protein 2)
- TRPC2 (transient receptor potential channel 2)
- TRPV1 (transient receptor potential cation channel subfamily V member 1)
- UHMK1 (U2AF homology motif kinase 1)
- ZDHHC12 (zinc finger DHHC-type palmitoyltransferase 12)
